Organism: Homo sapiens
Source: ChEA3 tissue library, upper GI
Content: genes co-expressed with the factor in samples of this tissue

Co-expressed genes (300):
ATP5IF1 AGR3 FXYD3 CMTM7 PSENEN LRRC10B SERF2 CAPS SNTN AL928654.7 RGS22 ANKRD66 TMEM223 NEK5 CDHR4 DPY30 DLEC1 TMEM231 DNAH9 SPAG6 CIMIP2A LDLRAD1 DNAI1 ZBBX ARMC3
CRIP1 PLAC8 DRC11 EFHC1 NME5 ADGB CIMIP1 MS4A8 TMEM59 TMEM190 LRRIQ1 SMIM22 RP11-481N16.1 AADAC LRRC71 DNAAF1 CCDC17 AKAP9 DNAH7 RP1 XPA DRC12 CFAP91 CFAP210 TMEM174
DNAH10 CIB4 KATNBL1P6 HYDIN KIF27 HSPE1P25 NPM1P52 BBOF1 PTRH1 CDHR3 DYNC2H1 RPS15A CIMAP1B NDUFC1 FANK1 RSPH10B DRC9 DYNLRB2 DTHD1 CFAP70 BEST4 ZNF859P ANKUB1 RP11-175B9.2 RPL29P2
CFAP96 CCDC170 CD164L2 CAPSL RP11-21M7.2 CCDC78 SPMIP6 RFX2 RPSAP6 DRC3 AC026348.1 RP11-175P19.2 PIERCE2 RPA3 MTRNR2L12 C11orf16 CFAP100 AK7 RP11-229A12.2 RPL19P18 CFAP44 LRRC23 RP11-340E6.1 SOX2 GALM
ATP5MJ TTC23L SNRPE CFAP47 MRPS33 MOK SPATS1 DNAI4 ERLN UQCRQ ATP5ME RPS10P2 PRSS30P SPATA6 CLXN RPL28 GNG5 DIO1 TPPP3 SUB1 AK9 DZIP3 CFAP300 RP11-569D9.5 AHI1
CFAP276 WDR54 MIS18BP1 RPL22 CFAP43 STYXL2 PDCL3P4 SLC7A2 ZNF204P FAM86JP RSPH9 LPAR3 RPS23P10 NDUFA13 ODF2L CES1 LARP7 MAP9 MAT1A MORN5 TMA7 RP11-444E17.6 SNX22 DZIP1L NUDT17
ANAPC11 VWA3A SH3GL3 RPSAP9 DYNC2I1 RGPD2 EPB41L4B CFAP298 LRTOMT GIPR TOGARAM2 ENPP5 POLR2L TMEM232 FRA10AC1 RPL34 NDUFA2 CFAP73 CFAP126 MMACHC UBXN10 TECRP1 RPLP1 ERICH3 IFT38
RPS28 RPL3P4 ALG1L1P TMED4 NDUFB4 DNAH12 COX17 CCL15 RPS15 COX16 MORN2 RPL5P5 DRC7 RPL37A CIMAP3 CFAP57 ATP5MG NTAN1P2 TSTD1 UQCR11 TMEM258 UQCC5 NPHP1 RPL36 CIB1
SELENOH BTF3 SAP18 WBP2NL RPS25 RPL11 NME7 CEP126 NEK10 H3-3A UBL5 ZNF584 CCDC190 HSBP1L1 DYNLT1 TLR5 FOXJ1 YTHDC1 RPL35A DCP1B LRRC75A MALSU1 TFF3 MRPL33 HOGA1
TTC21A ECT2L DIPK1C CYB5A DRC8 ARMC2 C21orf58 MRPS21 DRC1 MRPL14 ODAD2 RPS9 MRPL22 RPS21 UQCR10 SLC16A6P1 SF3B5 TIPE1 RP11-318G8.2 PHKG1 PIERCE1 BOD1L1 TMEM205 LRRC74B SON
RAD9A EIF1AX RPS14 KIF19 RPL38 CES4A RPS24 RPS18 PBX4 RPL14 ZMYND10 TMEM151B DRC2 DDT RPL41 PET100 SRSF4 CWC25 TBCA DEGS2 RPS20 TOMM7 QTGAL CLHC1 TSNAXIP1
SYS1 HSPD1P11 TSPAN3 RSPH1 ZNF292 RIBC1 MAPK15 ZDHHC11 RPL24 SNRPG NSD3 MSTO2P VCF2 CETN2 FKBP2 HNF1B RPS26 DAW1 DDTL COPS9 COA3 RPL32 RPL18 RNASE4 DNAI2

Transcription factor: HMGN3 (high mobility group nucleosomal binding domain 3)
